15720813-Table2
Homo sapiens, Harmonizome dataset GeneSigDB Published Gene Signatures

Study: PMID:15720813
Link: http://genesigdb.org/genesigdb/signaturedetail.jsp?signatureId=15720813-Table2
Set type: PubMedID
Association: gene-PubMedID associations by PubMedID of publication reporting gene signature
Measurement: association by data aggregation

Genes (54):
ETS2, BEX1, PTGDS, OPCML, TAGLN3, PDE1A, EGFR, HBEGF, MLLT11, INA, NTN4, ZIM2, LETM1, ENPP2, HLA-DMB, GRIN2A, GLG1, AMFR, CDH13, NUCB1, BCL2L2, CRYM, TBX2, DKK3, MEF2C,
PTPRN2, MAL, NPTX1, KCNK1, RCAN2, ARHGEF7, EFNB3, GRB2, RGS7, SPOCK1, SMARCC2, CASP7, NELL2, MAST3, AKAP1, SERPINI1, KIAA0513, TMEM165, GABRG2, DAP3, GPR19, NEK4, KLK6, RYR2, CHN1,
HLF, ITPK1, EHD3, FIP1L1
